# NAD(P)H oxidase H2O2-forming activity

Organism: Canis lupus familiaris
Source: Gene Ontology annotations
Aspect: molecular function
Evidence codes: EXP inferred from experiment; IBA biological aspect of ancestor; IEA electronic annotation; NAS non-traceable author statement

Catalysis of the reaction: NAD(P)H + H+ + O2 = NAD(P)+ + H2O2.

Genes annotated directly (9):
- NOX4 (NADPH oxidase 4): enables, IEA; IBA
- PYROXD1 (pyridine nucleotide-disulphide oxidoreductase domain 1): enables, IEA
- DUOX2 (dual oxidase 2): enables, IEA; IBA
- DUOX1 (dual oxidase 1): enables, NAS PMID:10806195; EXP PMID:11822874; IEA; IBA
- FMO5 (flavin containing dimethylaniline monoxygenase 5): enables, IEA
- NOX3 (NADPH oxidase 3): enables, IBA
- MICAL1 (microtubule associated monooxygenase, calponin and LIM domain containing 1): enables, IEA
- AIFM1 (apoptosis inducing factor mitochondria associated 1): enables, IBA; IEA
- CYBB (cytochrome b-245 beta chain): enables, IBA

Identifier: GO:0016174
Parent terms: is a oxidoreductase activity, acting on NAD(P)H, oxygen as acceptor
